Compound: PD135101
Species: Homo sapiens
Database: Probes & Drugs

Targets (5):
- BLK (BLK proto-oncogene, Src family tyrosine kinase): covalent; biochemical pActivity 5.71
- BMX (BMX non-receptor tyrosine kinase): covalent; biochemical pActivity 7.18
- BTK (Bruton tyrosine kinase): covalent; biochemical pActivity 6.94
- JAK3 (Janus kinase 3): covalent; biochemical pActivity 5.82
- MTOR (mechanistic target of rapamycin kinase): biochemical pActivity 9.0
